SERP2 (Homo sapiens): relations recorded in curated interaction databases

SERP2 interacts with ACTA2 (BioGRID) [PMID 33961781]; ALG10 (IntAct/BioGRID) [PMID 32296183]; AQP6 (IntAct/BioGRID) [PMID 32296183]; BIK (IntAct/BioGRID) [PMID 32296183]; BSCL2 (IntAct/BioGRID) [PMID 32296183]; CERS4 (IntAct/BioGRID) [PMID 32296183]; CISD2 (IntAct/BioGRID) [PMID 32296183]; CKB (IntAct/BioGRID/HPRD) [PMID 16189514]; CYB561 (IntAct/BioGRID) [PMID 32296183]; CYBRD1 (IntAct/BioGRID) [PMID 32296183]; DDX39A (BioGRID) [PMID 32393512]; EBP (IntAct/BioGRID) [PMID 32296183]; ELOVL4 (IntAct/BioGRID) [PMID 32296183]; ERGIC3 (IntAct/BioGRID) [PMID 32296183]; EWSR1 (IntAct/BioGRID/HPRD) [PMID 16189514]; FAM210B (IntAct/BioGRID) [PMID 32296183]; FCGR2A (IntAct/BioGRID) [PMID 32296183]; FNDC9 (IntAct/BioGRID) [PMID 32296183]; FRMD3 (IntAct/BioGRID) [PMID 32296183]; GET1 (IntAct/BioGRID) [PMID 32296183]; GKN1 (IntAct/BioGRID) [PMID 32296183]; GNG5 (BioGRID) [PMID 33961781]; GPR152 (IntAct/BioGRID) [PMID 32296183]; GPR42 (IntAct/BioGRID) [PMID 32296183]; GULP1 (BioGRID) [PMID 33961781].
SERP2 interacts with KASH5 (IntAct/BioGRID) [PMID 25416956, 32296183]; LHFPL5 (IntAct/BioGRID) [PMID 32296183]; LMNA (BioGRID) [PMID 24623722]; LYVE1 (IntAct/BioGRID) [PMID 32296183]; MFSD14B (IntAct/BioGRID) [PMID 32296183]; MLST8 (BioGRID) [PMID 33961781]; MTIF3 (IntAct/BioGRID) [PMID 32296183]; MUC1 (IntAct/BioGRID) [PMID 32296183]; NEMP1 (IntAct/BioGRID) [PMID 32296183]; OPRM1 (IntAct/BioGRID) [PMID 32296183]; PSEN1 (BioGRID) [PMID 33961781]; PTGES (IntAct/BioGRID) [PMID 32296183]; RETREG3 (IntAct/BioGRID) [PMID 32296183]; RNASEK (IntAct/BioGRID) [PMID 32296183]; SCN3B (IntAct/BioGRID) [PMID 32296183]; SLC10A6 (IntAct/BioGRID) [PMID 32296183]; SLC30A4 (IntAct/BioGRID) [PMID 32296183]; SLC38A1 (IntAct/BioGRID) [PMID 32296183]; SLC38A7 (IntAct/BioGRID) [PMID 32296183]; SPACA1 (IntAct/BioGRID) [PMID 32296183]; STOM (IntAct/BioGRID) [PMID 32296183]; STX1A (IntAct/BioGRID) [PMID 32296183]; TIMMDC1 (IntAct/BioGRID) [PMID 32296183]; TM4SF18 (IntAct/BioGRID) [PMID 32296183]; TM4SF19 (IntAct/BioGRID) [PMID 32296183].
SERP2 interacts with TMED8 (IntAct/BioGRID) [PMID 32296183]; TMEM106C (IntAct/BioGRID) [PMID 32296183]; TMEM14B (IntAct/BioGRID) [PMID 32296183]; TMEM179B (IntAct/BioGRID) [PMID 32296183]; TMEM237 (IntAct/BioGRID) [PMID 32296183]; TMEM31 (BioGRID) [PMID 32296183]; TMEM80 (IntAct/BioGRID) [PMID 32296183]; TMX2 (IntAct/BioGRID) [PMID 32296183].